Organism: Caenorhabditis elegans
Source: Gene Ontology annotations
Aspect: molecular function
Evidence codes: IBA biological aspect of ancestor; IEA electronic annotation

Genes annotated directly (1):
- F52C12.2: enables, IEA; IBA

GO term: rRNA small subunit aminocarboxypropyltransferase activity
Catalysis of the reaction: N1-methylpseudouridine in small subunit rRNA + S-adenosyl-L-methionine = H+ + N1-methyl-N3-[(3S)-3-amino-3-carboxypropyl]pseudouridine in small subunit rRNA + S-methyl-5'-thioadenosine.
Identifier: GO:0106388
Parent terms: is a transferase activity, transferring alkyl or aryl (other than methyl) groups; is a catalytic activity, acting on a rRNA
